dilated cardiomyopathy-hypergonadotropic hypogonadism syndrome
Homo sapiens, Alliance of Genome Resources disease annotations

A syndrome characterized by dilated cardiomyopathy and hypergonadotropic hypogonadism that has material basis in heterozygous mutation in the LMNA gene on chromosome 1q22.

Identifier: DOID:0111584
Synonyms: cardiogenital syndrome; cardiomyopathy with primary testicular failure; congestive cardiomyopathy-hypergonadotropic hypogonadism syndrome; congestive cardiomyopathy with hypergonadotropic hypogonadism; congestive or dilated cardiomyopathy with hypergonadotropic hypogonadism; dilated cardiomyopathy with hypergonadotropic hypogonadism
Parent terms: is a autosomal dominant disease; is a dilated cardiomyopathy; is a gonadal dysgenesis; is a syndrome; is a Laminopathies
Evidence codes: IAGP association of genotype and phenotype

Associated genes (1):
- LMNA (lamin A/C): implicated, IAGP
